Organism: Homo sapiens
Source: DisGeNET, all sources
Class: Disease or Syndrome

Score 0.3 or more (3):
- ERCC6 (ERCC excision repair 6, chromatin remodeling factor)
- ERCC8 (ERCC excision repair 8, CSA ubiquitin ligase complex subunit)
- ERCC1 (ERCC excision repair 1, endonuclease non-catalytic subunit)

Score below 0.1, mostly text-mined (31):
CSH1, CSH2, TP53, NR1H2, XRCC6P5, PARP1, BDNF, DHFR, ERCC2, HIF1A, HSPA9, IGF1, OGG1, TEAD1, TERF1, TERF2, XPC, USP7, TBPL1, SETDB1, HDAC6, TUBA1B, CTCF, SETD2, UVSSA,
ATAT1, SYT9, PGBD3, MIR1266, MIR4279, ORI6

Disease: Cockayne Syndrome, Type II
UMLS: C0751038
